Relations of Homo sapiens SGPL1 in curated interaction databases, through Pathway Commons

SGPL1 interacts with AIFM1 (IntAct/BioGRID) [PMID 28514442, 33961781]; ANKRD12 (BioGRID) [PMID 26186194, 28514442, 33961781]; APLNR (BioGRID) [PMID 33961781]; AQP3 (IntAct/BioGRID) [PMID 32296183]; AQP9 (IntAct/BioGRID) [PMID 32296183]; ARSF (BioGRID) [PMID 33961781]; ATG16L1 (BioGRID) [PMID 30196744]; ATP2A1 (BioGRID) [PMID 34079125]; ATP5MG (BioGRID) [PMID 26344197]; ATP5PB (BioGRID) [PMID 26344197]; ATP5PO (BioGRID) [PMID 26344197]; AURKA (BioGRID) [PMID 32989298]; BAD (IntAct/BioGRID) [PMID 31980649]; BCL2L2 (IntAct/BioGRID) [PMID 32296183]; BCL2L2-PABPN1 (IntAct/BioGRID) [PMID 32296183]; BRD7 (BioGRID) [PMID 30940648]; BRD8 (BioGRID) [PMID 31753913]; BRICD5 (IntAct/BioGRID) [PMID 32296183]; BSG (BioGRID) [PMID 33961781]; BTN2A1 (IntAct/BioGRID) [PMID 26186194, 28514442, 33961781]; C3orf18 (BioGRID) [PMID 33961781]; C3orf52 (BioGRID) [PMID 33961781]; C9orf78 (BioGRID) [PMID 35241646]; CA9 (BioGRID) [PMID 28692057]; CACNG5 (IntAct/BioGRID) [PMID 28514442, 33961781].
SGPL1 interacts with CANX (BioGRID) [PMID 35271311]; CAPZB (BioGRID) [PMID 35271311]; CCDC107 (BioGRID) [PMID 33961781]; CCDC47 (BioGRID) [PMID 35271311]; CCL4L1 (IntAct/BioGRID) [PMID 32296183]; CCL4L2 (IntAct/BioGRID) [PMID 32296183]; CCNF (BioGRID) [PMID 36114006]; CD6 (BioGRID) [PMID 33961781]; CD70 (BioGRID) [PMID 33961781]; CD74 (IntAct/BioGRID) [PMID 30833792]; CDH1 (IntAct/BioGRID) [PMID 34591612]; CDH5 (IntAct/BioGRID) [PMID 28514442, 33961781]; CFTR (IntAct) [PMID 36012204]; CHODL (BioGRID) [PMID 33961781]; CLDN19 (IntAct/BioGRID) [PMID 32296183]; CLEC4E (BioGRID) [PMID 33961781]; CLSTN2 (BioGRID) [PMID 33961781]; CNTRL (IntAct/BioGRID) [PMID 26638075]; CRELD1 (BioGRID) [PMID 33961781]; CSNK2A2 (IntAct/BioGRID) [PMID 32707033]; CSNK2B (BioGRID) [PMID 35271311]; CXCR4 (BioGRID) [PMID 33961781]; CYB5B (BioGRID) [PMID 33961781]; CYB5R3 (BioGRID) [PMID 35271311]; CYC1 (BioGRID) [PMID 26344197].
SGPL1 interacts with DDB1 (BioGRID) [PMID 35271311]; DDR2 (IntAct/BioGRID) [PMID 35384245]; DDRGK1 (BioGRID) [PMID 32807901]; DERL1 (BioGRID) [PMID 34079125]; DGCR2 (BioGRID) [PMID 33961781]; DIPK1A (BioGRID) [PMID 33961781]; DOT1L (BioGRID) [PMID 35850772]; DVL2 (BioGRID) [PMID 36398662]; EFNA5 (IntAct/BioGRID) [PMID 32296183]; EGFR (IntAct/BioGRID) [PMID 23956138, 24189400]; EIF2B5 (BioGRID) [PMID 33961781]; ELAVL1 (BioGRID) [PMID 19322201]; ERBB2 (IntAct) [PMID 24189400]; ERG28 (IntAct/BioGRID) [PMID 32296183]; ESR1 (IntAct/BioGRID) [PMID 31527615, 33731348]; ESR2 (BioGRID) [PMID 29509190]; ESRRB (BioGRID) [PMID 24189400]; FA2H (IntAct/BioGRID) [PMID 32296183]; FAM177A1 (IntAct/BioGRID) [PMID 32296183]; FAM20C (BioGRID) [PMID 32149426]; FBXW7 (BioGRID) [PMID 33658012]; FXYD3 (IntAct/BioGRID) [PMID 32296183]; FZR1 (BioGRID) [PMID 33306668]; GP9 (BioGRID) [PMID 33961781]; GPBAR1 (BioGRID) [PMID 33961781].
SGPL1 interacts with GPR182 (BioGRID) [PMID 33961781]; GPR45 (BioGRID) [PMID 33961781]; HBD (BioGRID) [PMID 35271311]; HEATR3 (BioGRID) [PMID 33961781]; HLA-C (BioGRID) [PMID 33961781]; HLA-DQA1 (BioGRID) [PMID 33961781]; HMOX2 (IntAct/BioGRID) [PMID 32296183]; IFITM3 (IntAct/BioGRID) [PMID 32296183]; IFNLR1 (BioGRID) [PMID 33961781]; IL13RA2 (IntAct/BioGRID) [PMID 28514442, 33961781]; IL17RA (BioGRID) [PMID 33961781]; IMMP2L (IntAct/BioGRID) [PMID 31617661]; IMMT (BioGRID) [PMID 26344197]; INS (BioGRID) [PMID 32457219]; IQCB1 (IntAct/BioGRID) [PMID 21565611]; ISLR (IntAct/BioGRID) [PMID 26186194, 28514442, 33961781]; ITLN1 (BioGRID) [PMID 33961781]; JUN (IntAct) [PMID 25609649]; KCNK3 (IntAct) [PMID 36012204]; LDLRAD1 (BioGRID) [PMID 33961781]; LGALS9 (BioGRID) [PMID 33961781]; LRRC59 (BioGRID) [PMID 35271311]; LRRK2 (IntAct) [PMID 31046837]; LRRN4CL (BioGRID) [PMID 33961781]; LRRTM3 (BioGRID) [PMID 33961781].
SGPL1 interacts with LRRTM4 (BioGRID) [PMID 33961781]; MARCHF5 (IntAct/BioGRID) [PMID 32296183]; MAX (BIND) [PMID 12808131]; MBOAT7 (BioGRID) [PMID 35271311]; MED21 (IntAct/BioGRID) [PMID 28514442, 33961781]; MEN1 (BioGRID) [PMID 35850772]; MFSD4A (BioGRID) [PMID 33961781]; MFSD6 (IntAct/BioGRID) [PMID 32296183]; MIP (IntAct/BioGRID) [PMID 32296183]; MMD2 (IntAct/BioGRID) [PMID 32296183]; MORF4L1 (IntAct/BioGRID) [PMID 28514442]; MTCH2 (BioGRID) [PMID 26344197]; MYC (BIND/BioGRID) [PMID 12808131, 29467282]; NAP1L2 (BioGRID) [PMID 33961781]; NEUROG3 (BioGRID) [PMID 33961781]; NPM1 (BioGRID) [PMID 35271311]; NRP1 (BioGRID) [PMID 34709727]; NTRK1 (BioGRID) [PMID 25921289]; OPALIN (BioGRID) [PMID 33961781]; OTULIN (BioGRID) [PMID 36398858]; OTULINL (BioGRID) [PMID 31056421]; P2RX1 (IntAct/BioGRID) [PMID 28514442, 33961781]; P2RY6 (IntAct/BioGRID) [PMID 30833792]; PACC1 (IntAct/BioGRID) [PMID 28514442, 33961781]; PAQR5 (IntAct/BioGRID) [PMID 32296183].
SGPL1 interacts with PCDHB3 (BioGRID) [PMID 33961781]; PDCD11 (IntAct/BioGRID) [PMID 30021884]; PEBP1 (IntAct/BioGRID) [PMID 31980649]; PIGH (BioGRID) [PMID 33961781]; PKN2 (IntAct/BioGRID) [PMID 26496610]; PLEKHA4 (BioGRID) [PMID 31091453]; PLP2 (IntAct/BioGRID) [PMID 32296183]; PLPP4 (IntAct/BioGRID) [PMID 32296183]; PPM1G (BioGRID) [PMID 35271311]; PPP1R15A (IntAct) [PMID 29109149]; PPP6R1 (IntAct/BioGRID) [PMID 24255178]; PRKN (BioGRID) [PMID 35256949, 35509820]; PSAT1 (BioGRID) [PMID 26344197]; PTK6 (IntAct/BioGRID) [PMID 31980649]; RAB7A (BioGRID) [PMID 34432599]; RAMP3 (BioGRID) [PMID 33961781]; RARA (BioGRID) [PMID 35271311]; RBM39 (BioGRID) [PMID 35271311]; RHOA (IntAct/BioGRID) [PMID 31980649]; RNASE10 (IntAct/BioGRID) [PMID 32296183]; RNF113A (BioGRID) [PMID 35819319]; RNF4 (BioGRID) [PMID 29180619]; RPL10 (IntAct/BioGRID) [PMID 26496610]; RPS16 (BioGRID) [PMID 35271311]; RTP2 (IntAct/BioGRID) [PMID 32296183].
SGPL1 interacts with RYBP (IntAct) [PMID 34316702]; SAAL1 (BioGRID) [PMID 33961781]; SAR1B (BioGRID) [PMID 33961781]; SCAMP5 (IntAct/BioGRID) [PMID 32296183]; SEC61B (BioGRID) [PMID 32788342]; SEC62 (BioGRID) [PMID 33961781]; SEMA7A (IntAct/BioGRID) [PMID 28514442, 33961781]; SLC15A3 (IntAct/BioGRID) [PMID 30833792]; SLC30A3 (IntAct/BioGRID) [PMID 32296183]; SNCA (BioGRID) [PMID 36634849]; SNRNP70 (BioGRID) [PMID 29802200]; SRPK2 (BioGRID) [PMID 26167880]; ST7 (BioGRID) [PMID 29395067]; STATH (IntAct/BioGRID) [PMID 32296183]; STING1 (IntAct/BioGRID) [PMID 21903422]; STX4 (IntAct/BioGRID) [PMID 32296183]; STX8 (IntAct/BioGRID) [PMID 32296183]; SUN2 (IntAct/BioGRID) [PMID 30833792]; TCTN2 (IntAct/BioGRID) [PMID 26638075]; TCTN3 (IntAct/BioGRID) [PMID 26638075]; TECR (BioGRID) [PMID 26344197]; TGOLN2 (BioGRID) [PMID 35696571]; TM9SF4 (BioGRID) [PMID 26344197]; TMBIM4 (IntAct) [PMID 17353931]; TMEM176A (IntAct/BioGRID) [PMID 32296183].
SGPL1 interacts with TMEM216 (IntAct/BioGRID) [PMID 26638075]; TMEM242 (IntAct/BioGRID) [PMID 32296183]; TMEM97 (IntAct/BioGRID) [PMID 32296183]; TNFRSF10C (BioGRID) [PMID 33961781]; TOMM40 (BioGRID) [PMID 26344197]; TPTE (BioGRID) [PMID 27432908]; TRARG1 (IntAct/BioGRID) [PMID 26186194, 28514442, 32296183, 33961781]; TRIM67 (BioGRID) [PMID 36215168]; TRIM9 (IntAct/BioGRID) [PMID 28514442, 33961781]; TSPAN4 (IntAct/BioGRID) [PMID 32296183]; TTYH1 (BioGRID) [PMID 33961781]; TXNDC15 (BioGRID) [PMID 26186194]; UNC50 (IntAct/BioGRID) [PMID 32296183]; UNC93B1 (IntAct/BioGRID) [PMID 30833792]; UQCRQ (BioGRID) [PMID 26344197]; VDAC1 (BioGRID) [PMID 26344197]; VDAC2 (BioGRID) [PMID 26344197]; VDAC3 (BioGRID) [PMID 26344197]; VSIG4 (IntAct/BioGRID) [PMID 26186194, 28514442, 33961781]; WIF1 (BioGRID) [PMID 33961781]; WWP2 (BioGRID) [PMID 31048545]; ZNRF4 (IntAct/BioGRID) [PMID 28514442, 33961781]; ZRANB1 (BioGRID) [PMID 35944360].